Organism: Xenopus tropicalis
Source: Gene Ontology annotations
Aspect: biological process
Evidence codes: IBA biological aspect of ancestor

Genes annotated directly (2):
- med1 (mediator complex subunit 1): involved in, IBA
- med1l (mediator complex subunit 1 like): involved in, IBA

GO term: cellular response to thyroid hormone stimulus
A change in state or activity of a cell (in terms of movement, secretion, enzyme production, gene expression, etc.) as a result of a thyroid hormone stimulus.
Identifier: GO:0097067
Parent terms: is a cellular response to hormone stimulus; is a response to thyroid hormone
